Relations of Homo sapiens IL1RN in MSigDB transcription factor motif sets, through Pathway Commons

IL1RN has its expression controlled by BACH1; CEBPD; ETS2; HMGA1; JUN; MAZ; MEIS1; RELA; STAT5A; ZEB1.